Organism: Macaca fascicularis
Source: singleCellBase
Tissue: Retina

Markers, PMID 30712875 (4):
GLRA1, LPL, RCVRN, SLC1A2

Markers, PMID 30712875 (8):
LCN1, LRPPRC, NXPH2, SCGN, SLC1A2, TACR3, TENM2, VSX1

Markers, PMID 30712875 (9):
GSG1, BCAT1, SLC1A2, SPON1, DPP10, RAMP3, CNTP5, NFIB, PRKCB

Markers, PMID 30712875 (11):
TNNT1, ERBB4, CALB1, PTPRZ1, LOC102142596, KCNB2, SCN1A, PCDH7, LSAMP_p, SLIT2, HCN1

Markers, PMID 30712875 (5):
- LOC102142596 (calcium-binding protein 5)
- MEIS2 (Meis homeobox 2)
- MRPS30 (mitochondrial ribosomal protein S30)
- SCN1A (sodium voltage-gated channel alpha subunit 1)
- SLC1A2 (solute carrier family 1 member 2)

Cell type: Off bcs, Retina
Subtypes: FMB; DB1; DB2; DB3a; DB3b
Papers: Molecular Classification and Comparative Taxonomics of Foveal and Peripheral Cells in Primate Retina
